TWIST1 (Homo sapiens): relations recorded in MSigDB transcription factor motif sets

TWIST1 has its expression controlled by ATF6; ATP12A; CDX2; CUX1; ELF1; ELF2; ETS1; ETS2; FOXA1; FOXD3; FOXF2; FOXI1; FOXJ1; FOXJ2; FOXL1; FOXO4; GABPA; GABPB2; GATA1; HIF1A; IRF1; IRF8; KAT2B; MAF; MECOM.
TWIST1 has its expression controlled by MEF2A; NKX2-1; ONECUT1; PAX2; PAX6; PAX8; PITX2; POU1F1; POU2F1; POU3F1; POU3F2; SMAD1; SOX5; SPI1; STAT4; STAT5B; STAT6; TEF.